# Vascular endothelial cell, Placenta

Organism: Homo sapiens
Source: CellMarker 2.0
Tissue: Placenta
Condition: normal

Marker genes (4):
- CD34 (CD34 molecule): single-cell sequencing (PMID 28830992)
- CDH5 (cadherin 5): single-cell sequencing (PMID 28830992)
- ICAM1 (intercellular adhesion molecule 1): single-cell sequencing (PMID 28830992)
- PLVAP (plasmalemma vesicle associated protein): single-cell sequencing (PMID 28830992)

Cell Ontology: CL:0002139
Papers: Integrative single-cell and cell-free plasma RNA transcriptomics elucidates placental cellular dynamics. Proceedings of the National Academy of Sciences of the United States of America 2017 (PMID 28830992)
